Transcription factor: ADNP (activity dependent neuroprotector homeobox)
Species: Homo sapiens
Database: ChEA3 tissue library, cervix
Content: genes co-expressed with the factor in samples of this tissue

Co-expressed genes (300):
TLK1, SRGAP2B, TTLL5, DCLRE1C, GNPTAB, CCNC, SYCP3, UBTFL11, MIGA1, BAG4, CDKL1, ZNF66, RP11-325O24.5, OPRK1, HNF1B, AMER3, IL1RAPL1, CTD-2062F14.2, LRRC19, PCNX2, RP11-345J4.3, AC091493.1, SERAC1, FAM76A, AC074141.3,
ADCY9, RPS2P45, CELF5, GRIA4, RND2, FAM234B, LMO3, FAM110D, GLRA1, SPATA4, ZNF284, LRRC4C, ELAVL3, SLC25A48, CACNA1E, HMGB3P24, LRRC37A, RPS3AP46, AC008686.1, ARHGAP44, KBTBD7, CTC1, ZNF514, AC083899.1, SLITRK1,
MYO3B, HMGN1P14, SAMD12, USF1, TBR1, ADRB1, TRIM67, PPIAL4G, TCEANC, PDILT, BCLAF1P2, ENPP1, CBX3P9, EMCN, KRT18P36, RPSAP6, FBXL17, OR2A2, ICA1L, ATP5MC2P4, DNAJB5P1, GNG3, RP11-638L3.4, GAPDHP68, RNF5P1,
ADAMTS18, CT45A9, RP1-203P18.1, FOXB1, ZNF683, HABP2, RP11-788M5.3, CT45A8, RPL7AP66, MYADML, AC005086.2, PAX5, PAK5, GNRHR2P1, SHROOM1, GBP1P1, RP1-34L19.1, HMGN1P16, FOXJ1, RIPPLY3, ZNF75A, PPIL6, GCM1, FAM178B, METTL16,
SCUBE1, GPR35, MIR9-1HG, RP11-1021N1.1, RAB2B, RP11-29H23.5, RP11-820K3.2, RP11-628J14.1, LLNLF-187D8.1, PSG2, IRX2, ZNF578, SLC26A4, GLDN, CACNA1A, DAAM1, SIX3, RP11-350G24.2, HTATSF1P1, RP11-717K11.2, CPEB1, MTX1LP, SYCE1L, ZNF385D, EIF4BP7,
RP5-928E24.4, RP11-475E11.9, F8A2, PIGX, DOK7, CTD-2521M24.13, ASPRV1, BROX, NOVA1, CD3G, ZC2HC1C, DR1, KCNMB4, MEMO1, DOK2, RAB12, PPARA, ABC7-42418200C9.1, MAPK9, NMD3, GPM6B, MS4A10, TPI1P1, ZNF333, TRIM59,
SLC4A1, ZNF792, EMX2, CNDP1, ADAM5, NIFKP4, PPM1N, CALHM1, TRIM72, SFI1, GDPGP1, RP11-266L9.1, AC006509.7, ANKRD13D, CDC42SE1, LYPD4, ABC13-48559800H2.1, GDF5, CDH4, POU2F3, KLHL30, NUDT4B, NUDT4P2, ZSWIM1, SHANK1,
CCNDBP1, KLK2, FAM27E3, RAB3B, ITGAD, USP27X, ZNF483, ZNF286B, IPO8P1, CNR2, KB-1980E6.2, AFMID, AC004386.4, MS4A4E, DPP6, HINT3, GPATCH2, KLK7, SLC23A3, ZNF320, MIXL1, BTBD7P1, PDE11A, POPDC2, GPLD1,
ADD2, RP5-994D16.11, RP11-362F19.2, KLHDC1, ZNF652, AC002310.17, ALG14, SIAE, EFR3B, FKBP9P1, RP11-288C17.1, C9orf78, ELOVL6, ASGR1, CTD-2165H16.3, FAM124A, MDGA2, FGF8, CD180, CCL26, ZNF610, SLC60A2P1, RND1, NKX3-1, SRSF4,
KXD1, ITPRIPL1, PRR15L, RP4-569D19.5, KCNT1, RHD, MED15P9, DPF3, NOVA2, U2AF1L4, TMEM41A, AC013470.6, HES7, RP11-154D6.2, RP11-483G21.3, SULT1A1, RNASEH2B, ANKS4B, RBBP5, AC000367.1, RIMKLBP1, DNAH2, ATP8A2, MAST3, SLC25A42,
SKA1, FMR1, CFAP157, SH3GL3, ZNF570, ARIH1, ZBTB20, ZNF285, CNGB1, CEP41, SLC22A2, LIPC, CTD-3105H18.18, MMACHC, LIN52, TTC39C, KLHL33, PMF1-BGLAP, PAFAH2, CT55, RP11-24B13.2, HRNR, CEBPZOS, STK31, MIA2,
ERBB3, CELF4, FAM161A, ROR1, SARDH, TCEANC2, PLCE1, SLC15A1, THAP5, CDH7, FOXP2, TMC5, DAW1, MUC17, GON4L, PLAG1, RP11-349N19.2, CACNA1D, ZNF546, NEUROD1, WBP2NL, PCSK2, SPMIP5, RBM20, DAPL1
